Organism: Homo sapiens
Source: Harmonizome dataset DISEASES Text-mining Gene-Disease Association Evidence Scores 2025
Set type: disease
Association: gene-disease associations from automated text-mining of biomedical literature
Measurement: association by text-mining

Genes (679):
MRGPRX2, SERPING1, FCER1A, HRH1, IL5, KNG1, IL4, IL13, ENPP3, IL31, TSLP, TNF, CRP, IL1B, IL6, TAC1, CD4, SIGLEC8, RNASE3, IL33, NLRP3, IFNG, ACE, CMA1, FCER2,
CD63, IL17A, IL10, IL1A, TPO, ALB, FLG, IL3, HRH4, FLG2, IL4R, GPT, IL5RA, IL2, PLCG2, CD8A, PDCL, COL17A1, PTGDR2, CXCL8, PTGS1, TG, KIT, ATP12A, ATP4A,
IL31RA, ADGRE2, CSF2, DST, TPSAB1, IL24, PFN4, SYK, PFN3, SCP2, KITLG, CCL11, EPX, IL18, IL9, TPT1, NLRP12, KLKB1, F3, CYSLTR1, LTC4S, BTK, CCL17, LALBA, F2,
AOC1, CCR3, MEFV, RNASE2, CPA3, FIP1L1, IFNA1, ACE2, PFN1, C1S, HRH2, GHITM, COPS7A, TGFB1, FOXP3, CPA4, IL22, MVK, TACR1, OSMR, INS, NLRC4, CCL2, F12, ALK,
CRLF2, ATP7A, NGF, OGA, CCL5, IL3RA, IL1RN, C3, C5AR1, CASP1, HDC, CCL26, TRPV1, LYN, SPINK5, CYSLTR2, MPO, CYP3A4, ICAM1, FCGR2B, PTGS2, FCGR3A, CD19, HNMT, TLR4,
TNFRSF1A, PLG, PDC, POSTN, GPT2, IFNB1, CD40LG, PRG2, VIP, CD2, DPP4, HRH3, PXDNL, IDS, IFNA2, FCGR3B, PXDN, POMC, JAK1, NOD2, PRTN3, IL33R, HLA-B, TRPA1, TPSD1,
CXCL10, CD34, TLR2, HLA-DRB1, CSF3, CAMP, DSG1, CCL3, DOCK8, ACRV1, C4A, IFNA17, JAK2, CTLA4, IFNA7, IFNA21, IFNA6, IFNA10, IFNA5, CRH, IFNA16, IFNA8, IFNA13, IFNA14, IFNA4,
STAT6, IL25, VCAM1, NFKB1, PDGFRA, ARMCX2, HS3ST6, MMP9, SELE, PPIG, HP, MRGPRX4, CKM, CKMT2, FCGR1A, CKMT1B, CKB, TLR7, PSTPIP1, CD40, STAT3, CD69, AKT1, CD86, IL1R1,
IL36RN, PVALB, SELP, TNFSF4, TNFSF13B, CCL22, MRGPRX1, TBXA2R, ALOX5, IL13RA1, TGM2, TLR9, CD52, AGT, MYD88, TOR1A, CD80, PF4, LTF, ETFA, IL17F, FCGRT, CARD14, CRHR1, C3AR1,
CCL24, SERPINA1, GATA3, FCGR2A, TMPRSS2, IL7, IL1RAP, CPN1, SIGLEC6, HLA-DQB1, IL15, BDKRB2, F7, GCG, SRC, TLR3, JAK3, TNFRSF8, C1R, ANGPT1, PTPRC, CYP2C9, PIK3CD, NLRP1, MYOF,
EPRS1, CCL4, CEP68, VWF, CSN1S1, IL36R, ELANE, PF4V1, ITGAM, PLCG1, REN, PRF1, MS4A2, INPPL1, CD28, STAT1, PIK3CG, TRIM21, ITGAX, PIK3CB, CD27, STAT5B, DSG3, SAA1, CD300A,
CSN2, GZMB, KLK5, IL18BP, SAA2, TNFRSF10A, HLA-A, PIK3C2A, EHF, COL18A1, PIK3CA, CSN3, MRGPRD, IL7R, CCL27, TRPM8, ANK1, CXCL9, CYP2D6, TYK2, AIRE, CDSN, TRPV3, GRPR, CTSG,
PDE4A, ASPG, TNFAIP3, GNLY, CD200R1, TSHR, CARMIL2, PTPN22, CLEC7A, LPIN2, IL17RA, PTGDR, JUN, EGFR, EPO, LGALS3, GCSAML, TPSG1, CXCL1, CYP2C19, PGM3, CD1D, NACA2, CD68, CD1C,
NCAM1, CD5, CD274, CCL20, TNFRSF13B, CRHR2, PLAT, MTOR, CTRB2, TBX21, PLA2G7, CTRB1, LEP, GAST, MME, CD1A, CCR6, CCRL2, CORT, HLA-DQA1, TNFRSF4, CTSS, ITGAL, LTA, IVL,
EDN1, MINDY3, IL2RA, IFIH1, ADA2, SELL, PPIC, NPY, GRP, CCL18, MAPK3, OSM, PLA2G4A, TLR1, PTAFR, ITGAE, FN1, EGF, CXCR3, PDCD1, ERVW-1, AIM2, NTRK1, AMY1B, BCR,
GPX3, CXCR4, F8, GPX8, GPX2, FASLG, CLC, GPX6, NTS, GPX5, CD1E, CCR7, PYCARD, BCL2, TRPV2, BDNF, OPRM1, GPX7, STIM1, IL16, ABL1, TNFRSF25, IL17C, STAT5A, ELN,
AMY2B, NELFCD, SAA2-SAA4, NPPB, ADORA3, TUB, B2M, LTB4R, GAPDH, CR2, PPBP, TP53, CD1B, GPR135, TRPV4, ADRB2, ANPEP, AMY2A, SERPINF2, ERBB2, SERPINC1, SSB, DEFB4A, LAT2, MAOB,
TPSB2, CD22, INPP5D, CARD11, MAOA, NUDT10, FCAR, SAA4, BORA, GATA2, CD33, GNAQ, ALOX5AP, CASP3, NFKBIA, CD38, FYN, ITGB2, ADA, IGF1, CLDN1, ERVFRD-1, ERV3-1, TNFSF11, TYR,
ZNF341, PTH, TPMT, FOS, CCR5, KCNH2, CCL1, PHF12, G6PD, MBL2, CCR10, IL6R, ACHE, CHRM3, ICOS, F2RL1, MS4A1, CD207, FGF2, CXCL12, SST, CD276, ADAM33, KLK11, MGAM,
AHR, CCL13, SLC22A8, SIGLEC7, ARRB1, F11, C4B, OXGR1, TLR8, FCER1G, HLA-C, ACTB, ARRB2, DEFB103A, IL11, NR3C1, PRL, CD320, HPGDS, ACKR4, LNP1, HMGCR, CLDN7, ACKR2, HAMP,
IL10RA, F10, H6PD, BACE1, PSMA3, KLK7, FGF7, CD55, MASP2, S100A12, WFDC1, TFRC, TLR5, PIK3C3, APOH, IL37, F9, MYH14, TACR2, PDGFRB, P2RY12, CYP2C8, LOC102723407, PRKACG, CD300LF,
PRKACB, LCN2, OTULIN, KRT16, IL12RB1, MRGPRG, MASP1, ORAI1, PRKACA, CD6, GLP1R, MB, NR1I2, ORMDL3, SERPINE1, PPARG, IL13RA2, IL17RB, MRGPRE, UCN, C5, STING1, ADIPOQ, SI, PSMB8,
PIGT, TNXB, ITGA2B, IL18R1, PLCB3, ITK, IL36A, THBD, MAGEH1, BDKRB1, S100A8, ADGRG1, PTX3, CYP2B6, SOCS3, MALT1, NAIP, XPNPEP2, NLRP6, NLRP7, SART1, PDYN, LTB4R2, MAG, WAS,
GATA1, PTGER4, LAT, ESR1, OCM, GSDMD, CALM3, ITIH4, LAMP1, CXCL13, CD163, CXCL2, CXCR5, TBXAS1, MMP1, CCR2, CTSB, IL23A, HCAR2, CXCR2, PECAM1, TRNT1, TMEM45A, PAK1IP1, IRAK4,
CFP, CDK2AP1, PPP1R14A, ARL6IP5, MC1R, FURIN, CASP8, RHOA, A2M, MORN3, ASCL3, CD209, GNA15, IL2RG, BHLHE22, SLCO1A2, ITGA4, SRGN, IDO1, YPEL2, LRBA, MMP3, GLA, CAPN14, RNASEH2B,
LACC1, HAVCR2, SLCO1B3, CFB, CNOT11, MRGPRX3, NEK7, CD83, DCD, TLR6, THPO, ARTN, RNASEH2C, IKBKG, CYP1A2, CTSL, S100A7, MED28, ADGRG6, TRAF6, PTGER3, CALML5, NOS2, ADM, CASP5,
HMGB1, MITF, CSF1, XDH, CSH2, CELA3A, GC, CALML6, TNFRSF13C, CALML4, IFNAR1, CALML3, APP, FBXL7, NOD1, ADAM17, OCLN, HLA-DPB1, IRF3, LTA4H, CHIC2, HMOX1, PSMB4, HTR7, ORM1,
FLT3, NFE2L2, MADCAM1, ITGB7

Gene set: Urticaria
Urticaria is a kind of skin rash notable for pale red, raised, itchy bumps that might also cause a burning or stinging sensation. It is often but not necessarily caused by an allergic reaction. (Experimental Factor Ontology, EFO_0005531)
